# CREB3L4 (cAMP responsive element binding protein 3 like 4)

Organism: Homo sapiens
Source: TFLink, small-scale evidence

Targets (1):
- DNAJC12 (DnaJ heat shock protein family (Hsp40) member C12): inferred by curator [TRRUST]; PMID 24122553, 29087512
